Organism: Homo sapiens
Source: Harmonizome dataset GO Biological Process Annotations 2025
Set type: biological process
Association: gene-biological process associations from curated gene annotations
Measurement: association by literature curation

Genes (24):
CEBPA, CRIPTO3, CTR9, FCAR, FER, IL6, IL6R, IL6ST, JAK1, JAK2, NFKB1, PHB1, PID1, PTGIS, PTPRT, RELA, SBNO2, SELPLG, SMAD4, SPI1, SRC, ST18, ST3GAL6, STAT3

Set: cellular response to interleukin-6
Any process that results in a change in state or activity of a cell (in terms of movement, secretion, enzyme production, gene expression, etc.) as a result of an interleukin-6 stimulus. (Gene Ontology, GO_0071354)
Link: http://amigo.geneontology.org/amigo/term/GO:0071354
